double-stranded DNA exodeoxyribonuclease activity
Homo sapiens, Gene Ontology annotations

Catalysis of the sequential cleavage of mononucleotides from a free 5' or 3' terminus of a double-stranded DNA molecule.

Identifier: GO:0008309
Parent terms: is a DNA exonuclease activity, producing 5'-phosphomonoesters
Child terms with annotated genes: double-stranded DNA 3'-5' DNA exonuclease activity (5); double-stranded DNA 5'-3' DNA exonuclease activity (1)
Aspect: molecular function
Evidence codes: IDA direct assay; TAS traceable author statement

Genes annotated directly (2):
- APEX1 (apurinic/apyrimidinic endodeoxyribonuclease 1): enables, IDA (part of telomere maintenance) PMID:24703901
- FEN1 (flap structure-specific endonuclease 1): enables, TAS PMID:8131753

Further genes annotated to more specific terms (5):
- APEX2 (apurinic/apyrimidinic endodeoxyribonuclease 2)
- EXO1 (exonuclease 1)
- RAD9A (RAD9 checkpoint clamp component A)
- TREX1 (three prime repair exonuclease 1)
- TREX2 (three prime repair exonuclease 2)
